# Prox1 (prospero homeobox 1)

Organism: Mus musculus
Source: TFLink, small- and large-scale evidence

Targets (2751):
Nr1h3, Tinf2, Rbpms, Irf2bp2, Kbtbd3, Gsap, Tmem169, Nhlrc3, Rusf1, Fgd6, Slc36a1, Cldn14, Smg1, Sec31a, Hnrnph1, Acad9, R3hdm1, Gpx4, Arl6ip5, Slc51b, Sec22c, Gse1, Urad, Kif13a, Cep112,
Gm43302, Gm20441, Ift20, Grk3, Dmxl1, Polr2b, Dll1, Bptf, Cdc123, Itih1, Ube2m, Efnb1, Lpin1, Blcap, Ghr, Adgra3, Alb, Rab1a, Ccl9, Fh1, Mtmr7, Scarb1, Dnmt3a, Fyb2, Por,
Furin, Dusp11, Bckdha, Akap7, Rdh5, Csrp3, Tlcd2, Ahctf1, Arhgef26, Hagh, Sult2a3, Ccdc87, Fbxo36, Rcbtb1, Trappc3, Fas, Qdpr, Sik1, Spata13, Nsun6, Galnt11, Hsd17b7, Slco1c1, Sgms1, Map7d1,
Mrpl35, Stam, Otulin, Slc38a4, Epg5, St8sia1, Mapkapk2, Wdr25, Rfx1, Adam32, Slc45a3, Abca6, Smad7, Xbp1, Zfp46, Ddx20, Lims2, Cib4, Spdl1, Aox3, Fggy, Tmem171, Ifitm7, Rufy4, Ccdc50,
Uap1, Dhrs7, Ugt2a3, Itm2b, Apbb3, Plekhg3, Card10, Gmeb1, Cyhr1, Ttc14, Lrtm1, Entpd5, Entpd8, Cemip2, F12, Ece1, Plxnb1, Apob, Cpn2, Gm14403, Cnbd2, Cdc14a, F13b, Tbccd1, Elovl6,
Ankrd17, Bhmt, Igf2, Zfp69, Zfr2, Sf3b3, Arhgap26, Gpld1, Slco2b1, Cdc42ep1, Pex3, Erap1, Snx25, Nucb2, Ugt2b5, Anapc7, Ass1, Depdc7, H4c1, Hmg20b, H2bc7, Cask, Snai2, Zfp655, Eif4b,
Derl3, Zbp1, Cyp4a10, Aadac, Sdc1, Ubac2, Atl3, Naa80, Osbpl9, Irf2bpl, Smim13, Nbeal1, Efna1, Jade1, Lrwd1, Ehmt1, Pigc, Srrm1, Ces1f, Akap1, Acbd4, Trap1, Tmem9, Tkfc, Ugt1a6a,
Paxbp1, Mmp24, Hsd3b7, Pfkfb3, Akr1c20, Sf3a3, Stat6, Zrsr2, Defb1, Strada, Pnpla2, Dglucy, Ppp2r2d, Tzmp1, Zbtb43, Sh3pxd2a, Tifa, Slc75a1, Itgal, Cyp7a1, Kat2b, Fabp12, Acot4, Rdh1, Pla2g15,
Jak1, Cbr3, Aass, Pip5k1a, Slc35f5, Sqstm1, Got1, Sertad2, Snx15, Abhd8, Ptk6, Zfp563, Uck1, Bdh1, Dhx16, Tlr11, Hpd, Adgrg2, A630076J17Rik, Zfp281, Coro1b, Pdcd4, Phb2, Mkks, Foxp4,
Swsap1, Hnrnpu, Ist1, Palmd, Slc17a3, Frg2f1, Ciart, Atxn7l1, Noxo1, Hamp2, Gcat, Setd6, Pkdcc, Abca8b, Cnmd, Slc17a9, Crygd, Zfhx2, Dnaja1, Fam20a, Pik3r1, Gsta2, Nars2, Atg7, Acp5,
Pex26, Glyat, Mrap, Hdhd3, Acmsd, Fgf2, Cfap300, Ptpn4, Prkar2a, Emc9, Mogat1, Ubap1, Fkbp8, Vwa3b, Acnat2, Lrrc8a, Abi1, Selenoi, Derl1, Hlf, Lactb2, Gcnt2, Nup153, Stard4, Acad8,
Chchd4, Serpina3m, Apcs, St3gal5, Rsad1, Ell2, Gm16253, Cmah, Mcrip2, Scyl2, Lhfpl7, Arap1, Inppl1, Txndc12, Slc6a12, Coxfa4, Trf, Rgn, Orm2, Plekha8, Tars1, Pdia5, Fzd8, Mcm7, Dbp,
Chchd10, Trabd2b, Ikbkg, Ptch2, Tmem25, Mpc2, Bach2, Iffo2, Cdk17, Gnas, 2810408A11Rik, Apol7a, Cox19, Large2, Nipsnap1, Hsd11b1, Inpp4a, Dnajb11, Etv6, Osbpl1a, Arfgap2, St6gal1, Sult2a8, Vmn1r4, Elane,
Nfkbiz, Mcu, Cd160, Acaa1a, Ankrd9, Gm5475, Krt23, Maff, Fbxw5, Ggt6, Ptprf, Ssbp3, Atp8b1, Fbxo4, Gabarapl1, Rnf139, Ywhaz, Clcn7, Togaram2, Dmac1, Plbd1, Khk, Ifitm3, Tm6sf1, Litaf,
Ecpas, Lmbr1l, Nsfl1c, Rfc4, Xrcc5, Pnisr, Ddit4, Ptgfr, Gm20547, Mical2, Amy1, Casp16, Mup7, Cnn3, Wapl, Bcl6, Ptges, Cyp2r1, H2bc18, Lefty1, Ccdc169, Akr1a1, Map4k3, Tox4, Baiap2l1,
Gm20458, Gspt1, Plg, Zfp148, Rusc2, Tgm1, Rnh1, As3mt, Agpat1, Fbxo38, Ldha, Mycbp2, Gramd4, Baat, Ccdc127, Tulp4, Mideas, Stom, Slc39a8, Nars1, Slc66a1, Smad3, Usp6nl, Pcx, Fam107a,
Mt2, Btbd16, Oser1, Map3k1, Fxyd1, Aspscr1, Zfp638, 1700102P08Rik, Stab2, Dcaf13, Capn8, Gadd45b, Miga2, Cdkn1a, Tef, Ndufb3, Asgr1, Hivep1, Fgfr3, Daam1, Rab11a, Txnrd1, Cxcl11, Lect2, Gbp5,
Hcar2, Lbp, Mrps10, Ccdc93, Dynll2, Wdr93, Cmc2, Slc22a4, Fancc, Vps13d, Camsap1, Amdhd2, Ankrd39, Iigp1c, Vgll4, Hes6, Sp3, 2310057M21Rik, Hgfac, Per1, Ldlrad3, Stub1, Rdm1, Hilpda, Usp53,
Micos10, Txnl4a, Nat8f3, Sorbs3, Slc2a2, Arid1b, Inf2, Tor1aip1, Plekhg6, Ivd, Slc22a1, Cmbl, Akr1c14, Elf2, Slc2a9, Taok3, Grb7, Selenop, Ino80, Ube4b, Carinh, Suds3, Eef1a1, Ppme1, Rab23,
Serpine1, Rnf214, Ylpm1, M6pr, Dennd11, Ston1, Scn8a, Blvrb, Cpeb1, Dsp, Ipo7, Pzp2, Rab43, Ndufs2, Acaca, Lgr4, Mycbp, Tbc1d4, Chmp4b, Tsc1, Mug1, Prodh, Slc66a2, Capn3, Gpr146,
Nupr1, Fibin, Srsf7, Ltbr, Rpusd3, Dpep2, Rap1gap2, Itih2, Timd2, Jmjd1c, Irgm1, Aldh4a1, Aptx, Atraid, Nr6a1, Gpsm2, Brix1, Aspg, Gsta3, Hamp, Ptpn1, Calcrl, Spink10, Rpl13a, Cyp2e1,
Cacna2d4, Arhgef10, Ppip5k2, Nfu1, Kat14, Odad4, Arid1a, Hsd17b11, Rnf123, Aamp, Ca3, Dop1b, Ppm1k, Phyhd1, Alkbh6, Rps10, Emg1, Sephs2, Ccdc40, Tusc2, Yrdc, Cndp1, Nf2, Pcmt1, Gapdhrt,
Uqcrc1, Slc25a27, Tmem86b, Ero1b, Col15a1, Angptl4, Txndc17, Fam50b, Hsd3b1, Tle3, Hes1, Numb, Galnt9, Ifi47, Sec22b, Sigmar1, Nup210, Tgif1, Lars1, Txndc5, Atf1, Cfl1, E030025P04Rik, Egln2, Pgpep1,
Cfap54, Nnmt, Prep, Adprm, Mapkapk3, Trib1, Ndufa7, Acaa1b, Cyp4a32, Etnppl, Arhgef19, Esr1, Atp6v0d1, Pank1, Upp2, Thrsp, Slc37a1, Atp7b, Hsd17b2, Nat8f4, Cep290, Fah, Cltc, Eif6, Ugt2b34,
Arsg, Zfp410, Ppp2r2a, Acot5, Parp16, Kank2, Ndufs8, Itgb3bp, Tmem120a, Creb3l3, Olig2, Gdpgp1, Ampd2, Gin1, Dcaf8, Klhl9, Cpped1, Zkscan3, Htra2, Mat1a, Itih5, Smco4, Rbm27, Ces4a, Acox2,
Fam234b, Lurap1l, Rnf39, Ptges2, Etnk2, Gnmt, F11, Cat, Cblc, Tnk2, Rgs4, Hyal3, Lsr, Fryl, Casp7, Cldn2, Sp1, Arrdc4, Mfsd2b, Snx29, Irf6, Onecut1, Prodh2, Otc, St3gal4,
Cox5a, Alcam, Soat2, Mx2, Styxl1, Rreb1, Cflar, Cbs, Prkrip1, Zfp696, Gpx1, Slc67a1, Slc25a17, Srsf5, Srrm2, Wdhd1, Khdrbs3, Prex2, Cpeb4, Hnrnph3, Ap1g1, Podn, Srgap3, Bltp3a, Hyou1,
Zc3h12d, Epb41l4b, Amt, Rad1, Hacl1, Gapdhs, Fam169b, Brd2, Vapa, Zpr1, Nat8f2, Echs1, Ca8, Epb41, Pyroxd2, Coq10b, Zfp1006, Pde4c, Pus10, Cyp2j5, Agpat3, Skil, Csnk1g1, Albfm1, Tspan31,
Spata20, Aph1a, Mrm1, Nlrp12, Zfp101, Otud7b, Scrib, Fgd4, Gaa, Fosb, Cyp4a12a, Egf, Mrpl53, Fbxo6, Rgs3, Kank1, Diaph1, Fosl2, Zfp750, Usp54, Ugt3a1, Gpr19, Ints10, Tmem37, Gphn,
Stx1b, Atp5pf, Dclre1a, C1rl, Noct, Pard3, Apoe, Pcsk4, Clcn3, Cwc25, Atp6v1e1, Trio, Mindy1, Acot7, Cd164, Med8, Cldn3, Fcna, Rida, Snrpe, Etf1, Pnpo, Tfe3, Cfhr2, Arhgap24,
Cnst, Tdp2, Tmem140, Mup2, Pde4dip, Csnk1d, Ociad2, Rab17, Haus8, Tgtp2, Hsp90ab1, Rraga, Banp, Stx18, Mroh2a, Apoc4, Slc6a13, Sult2a2, Slc10a6, Cct8, Reps2, Dusp6, Ctse, Nploc4, Bccip,
Cycs, Rb1cc1, Keg1, Pcbp4, Selenof, Klkb1, Slc2a4, Nde1, Evi5, Nutf2, Snx17, Magi3, Creg1, Flvcr2, Abcg8, Slc1a4, 2410002F23Rik, Pptc7, Lgals9, Syne2, Rsad2, Slc47a1, Hexa, Abhd11, Arrdc3,
Ctsb, Tlr3, Nfyb, Mmp11, Nfe2l2, Ankrd2, Nabp1, Tex2, Acap2, Amhr2, Wdr37, Raf1, Mab21l4, Gpi1, H1f3, Plin2, Retreg1, Ddx41, Klf3, Cyp17a1, Apoa1, Fbp2, Met, Cend1, Cyp3a57,
Apex2, Ramac, Plekhg2, S100a16, Dusp28, Mcts1, Acsf2, C3, Slc10a2, Nrbf2, Slc27a1, Vamp8, Sh2d4a, Abcc2, Cited2, Ca14, Idi1, Tfeb, Eme2, Star, Hectd1, Retsat, Pbld1, Mdh1, Smpdl3b,
Smad6, Rcan1, Cs, Mboat7, Ddc, Mgat4b, Mertk, Atp6v0a4, Trmt9b, Nrep, Eci2, Dhdh, Tspan12, Pnliprp1, Ppia, Tie1, Cpox, Rpl10a, Nfkbia, D8Ertd738e, Atp6v1g2, Dtx4, Scai, Jkamp, Mocs1,
Saa1, Optn, Ndufb4, Ergic3, Plk3, Nup50, Ttc33, Tmem50b, Nhlrc2, Il6st, Mus81, Saa4, Klc4, Snx2, Lima1, Krt4, Mup6, Cdk5rap1, Meis1, Slc29a3, Fkbp7, H2ac22, Epb41l1, Ptpa, Phf5a,
Cyp2c39, Dhrs3, Ces3b, Cenpv, Bag3, Slc16a5, Slc10a5, Rgl2, Creld1, Rnf11, Tbc1d1, Axin2, 2200002D01Rik, Tsc22d3, Insr, D5Ertd579e, Oma1, Gbp10, Cacul1, Fahd1, Clec2h, Esrra, Actb, Lims1, Suclg2,
Flacc1, Ugt2b35, Sdc4, Coasy, Klk1b4, Lhx1, Akr1b7, Pah, Ctdp1, Whamm, Smu1, Maml1, Dsc2, Oaz2, Plscr1, Cyp27a1, Foxp1, Tmprss2, Dctn4, Kctd20, Calcoco1, Tapbp, Auts2, Nek8, Ube2j2,
Sult1d1, Gc, Atg14, Ces1g, Uba7, Sacs, Snx10, Nsmf, Hpx, Rab29, Anapc5, Urah, Eef1d, Ccnl1, Cstf3, Scaf8, Ccdc150, Orm1, Camk2n1, Naa35, Asl, Nradd, Mbnl1, Ambp, St6galnac2,
F9, Plcxd2, Exosc5, Plk2, Ivns1abp, Stard13, Hmgb1, Serpina1a, Sox9, Tle1, C8a, Pigu, Adss1, Acox1, Il22ra1, Ahsg, P4ha2, Col18a1, Pglyrp2, Tacc2, E030018B13Rik, Exph5, Enox2, Clk4, Plec,
Vasn, Lrrc59, Abcg5, Slc17a2, Ankmy1, Abcf1, Clu, Lrmda, Rin2, Pitpnb, Sult2a4, Irs3, Gatd3a, Ces2a, Rexo1, A1bg, Slc22a5, Enpp2, R3hcc1l, Tcf7l2, Ambra1, Saa2, Rtl9, Ifrd2, Ccdc62,
Pim3, Vpreb3, Zfp729a, Slc12a7, Fgl1, Porcn, Slc5a6, Camk1d, Mtarc2, Agxt2, Cyp3a11, Grtp1, Phldb2, Serpina3k, Serpina3n, Ap1m1, H2ac23, Usp2, Proz, Dido1, Nedd1, Cyp2c40, Sult1a1, Aspdh, Tnfaip8l3,
Gatd1, Inava, Rorc, Hexim2, Igf1, Bcas3, Smarcd2, Nicn1, Dstn, Tyw3, Tor3a, Tmprss6, Slc60a2a, N4bp2l2, Nsun4, Evi5l, Fga, Med13, Amacr, Sptssb, Wsb1, Mapkap1, Mup18, Acadsb, Dyrk1b,
Il4ra, Bok, Cyp3a59, Ces1c, Rps12, Numbl, Aco1, Twf1, Sqor, Hnrnpf, Zfp36l2, Syde2, Cyp2a5, Fam187b, Sectm1b, Tubb2a, Dcaf5, Serpina1c, Cbln3, Cyp3a25, Klhdc7a, Abcc4, Snap23, Fntb, Usp48,
Znrf1, Cfap126, Rdh16f1, Nadk2, C4b, Mid1ip1, Tmbim6, Alpk1, Gm12185, Elovl1, Mlxip, Ndufb7, Mon1a, Slc7a7, Ablim1, Ppil6, Eef2, Luc7l2, Ing4, Capzb, Abhd5, Hist1h2ap, Scpep1, Isg20, Ugt2b1,
Elk4, Ywhab, Ttc41, Cdo1, Lyrm1, Mbtps1, Gpt, Ip6k2, Pebp1, Cyp2c67, Teddm2, Pdk2, Ptch1, Pde4d, Rsrp1, Cnp, Lrpprc, Mrpl42, Aldob, Hdac1, Tnfaip3, Madd, Arhgef10l, Tsku, Pnrc1,
Rtf2, Niban2, Slc17a4, Rap1gap, Rpl9, Cdca7, Anxa4, Tmx1, Arrb2, Cblb, Treh, Kifc2, Gprin3, Tyw5, Mrps5, Sdf2, Zfp791, Atxn1, Tbcel, Kynu, Lmo7, Hp, Aqp9, Ppard, Prps1,
Aff1, Tectb, Dsg2, Washc2, Pkp4, Tial1, Mup10, Esrp2, Hjurp, Mospd3, Pcp4l1, Trip4, Chdh, Nudt19, Als2cl, Riox1, Rarres2, Arhgef2, Ppp2r1a, Anks1b, Ergic1, Cep57l1, Pip4p2, Tpr, Tet2,
Ndufa6, Csde1, Pcmtd2, Mtnap1, Mtfr2, Myo18a, Arhgap22, Mia2, Maml3, Shq1, Sypl1, Rnd3, Mad2l2, Mtrf1l, Lnx1, Xpo6, Itpr2, Etv3, Taf4b, Tsen34, Vps53, Pdzk1, Synpo, Abcb11, Tfr2,
Mrps6, Irgm2, Pop1, Adh4, Amfr, Fkbp15, Gm10644, Hdlbp, Rarres1, Leap2, Sco1, Tex14, Wfdc3, Sec24a, Strn3, Ubald1, BC049762, Acot12, Clk1, Sntb1, Fdxr, Nr4a3, Akt2, Mrpl34, F2,
Abhd14a, Deptor, Nabp2, Fmo4, Cul3, Rab32, Map3k20, Kdm4a, Plpp6, Grb14, Zfp385b, Eif3d, Nucb1, Adh7, Eci1, Asap1, Igfbp2, Lpar6, Shf, Cry2, Zbtb20, Klf13, Lss, Aebp2, Ugt2b36,
Rnf149, Dbi, Phyh, Arhgef12, Cox7a2l, Cp, Sin3a, Il6ra, Tfcp2, Gm10309, Scd1, Msl1, Kat7, Yipf1, Fmo1, Pcsk9, Lyrm4, Ndufv2, Gck, Tshz2, Egfr, Ipmk, Itih4, Pdk4, Gtpbp8,
Tada1, 4933427D14Rik, Pygb, Rp1, Scaf1, Cyp2c68, Asph, Fgg, Akap13, Syncrip, Chd9, Psme1, Rbpms2, Gm10840, Gtpbp4, Carmil1, Svil, Gcsh, Zfp326, Apoc2, Ap3m1, Xdh, Mppe1, Apoa4, Cd46,
Usp36, Aco2, Bphl, Tmem38b, Cpb2, Prkra, Naprt, Dcun1d5, Gns, Ski, Slc13a4, Abcd3, Bcar3, Slc11a2, C8b, Rapgef1, H2ac7, Acot13, Rab40c, Sack1a, G6pc1, Cela2a, Maob, Smlr1, Tedc1,
Agap2, Glce, Pdcl3, Pm20d1, Fis1, Il17rb, F3, Repin1, Polr2d, Pbx1, Slx4ip, Il15ra, Plpp3, Csk, Ebp, Tbc1d13, Ttr, Id1, Rwdd3, Bud13, Nr5a2, Psmd9, Nherf1, Agxt, Cers2,
Mims2, Zbtb7b, Zkscan5, Ciao2a, Socs2, Scap, Gata4, Ces1e, Opa1, Gstt2, Slc4a2, Hadhb, Rxra, Txlng, Smyd2, Rab18, Rps6kb2, Usf1, Brpf3, Vmp1, Tsc22d4, Fcor, Herpud2, Arl5a, Osbpl5,
Snupn, Cd81, Slc40a1, Thrap3, Mpp4, Apoh, Zfp689, Inhbe, Vcf1, Ccdc126, Cyp2b10, Tomm20, Klf7, Slc15a5, Dyrk3, Mrpl55, Hsd3b3, Eif2b4, Smim10l1, C6, Adra1b, Sec16b, Ldhd, Hax1, A1cf,
Dock11, Slc37a3, Susd1, Nab1, Sult1b1, Akr1c6, Calr3, Bmf, Abtb2, Sergef, Tmem120b, Cox14, Stim2, Gm17364, Pemt, Dpp9, Serpinf2, Cfap97d1, Ube2i, Tha1, Mbd6, Adcy7, Nelfe, H2bc4, Adgrl2,
Acp3, Tent4a, Marchf8, Dalrd3, Pik3ap1, Pex11g, Aldh16a1, Myo1c, Adcy3, Rsph14, Ppp1r3b, Ypel5, Spsb2, Aqp8, Rbm19, Fos, Gbp11, Fgfr1, H2ax, Cobll1, D130043K22Rik, Sox5, Sec14l4, Ipo8, Rdh7,
Slc45a4, Twist1, Timm9, Hnf1b, Mib1, Palld, Ilrun, Vnn3, Lrrk1, Mrtfb, Actr3, Atf6, Kmo, Npepps, Foxj3, Serbp1, Rab4a, Cd9, H2ac8, Slc25a13, Haao, Arhgef5, Depp1, Amn1, Seh1l,
Aacs, Igfals, Crtc2, Kdm3a, Txnrd2, Casp8, Slc6a9, Pacsin2, Slco1a8, Hnmt, Sft2d2, Rab5b, Ndrg2, Scfd2, Tmtc2, Prn, Eif5, Pink1, Pdk1, Rassf6, Fam3c, Tardbp, Lgals1, Flt3l, Slain2,
Farp1, Sardh, Cacnb4, Adhfe1, Stap2, Cps1, 4930558K02Rik, Bnip3, Pxylp1, Gask1a, Acbd5, Rrs1, Nle1, Tmtc3, Agtpbp1, Per3, Dhrs13, Tmem125, Rnf32, Bmal1, Comt, Cep95, Pycr1, Stard3, Cabyr,
Ptpn12, Cyp2a22, Knstrn, G6pc3, Ppa2, Fcgrt, Ralgapa2, Cela3b, Bnip2, Plekhs1, Nr2f6, Wnt9b, Stat3, Slc26a6, Serpina5, Rap2a, Gm10549, Mpnd, Hnrnpa2b1, Pdzrn3, Acadm, Psen2, Aldh1a7, Rnf152, Asb15,
Tbcd, Scand1, Spty2d1, Trim25, Poli, Hal, Cyp2c23, Pigm, Fbxl3, Nherf2, Fgb, Hormad2, Abcg2, R3hdm2, Amotl2, Ahcy, Usp46, Chrna2, Fads2, Adprhl1, C4bp, Rpl11, Tmie, S100a13, Sult5a1,
Gbp7, Gemin6, Exd1, Acsm1, Mlf2, G3bp1, Mat2b, Psmd13, Rpain, Cd59a, Slc43a1, Arsa, Smim35, H2ac6, Coq8a, Ndufa5, Slc25a3, Oxsr1, Gm5627, Hmgcs2, Rbm47, Saxo5, Rpl21, Nr0b2, Hnrnpdl,
Acsl1, Gstt1, Cnot12, Cxcl12, Vdac1, Slc23a1, Dnase2b, Cln8, B4galt5, Cyp2c69, Ranbp3, Igsf5, Slc35g1, Cidec, Clec16a, Pomt2, Slc1a2, Trmu, Ldah, Ifi27l2b, Zfand3, Cd47, Ephx1, Eif4ebp3, Cimip3,
Uevld, Slc25a19, Hjv, Stx12, Mad1l1, Rasa3, Adh1, Anks1, Dennd6b, Trim46, Garin1a, Pdlim5, Ppfibp2, Ptms, Tcerg1, Necab2, Gm28044, Ces2h, Itga2b, Tenm4, Aars1, S1pr1, Mansc4, Plscr2, Acnat1,
Cda, Adcy10, Micos13, Ppif, Aspa, Insig2, Exoc5, Ugt1a6b, Fhit, Cfi, N4bp2, Rnf181, Pip4p1, Rdh16f2, Tns1, Calhm5, Cnnm3, Ptp4a1, H2ac20, Tmed4, Gnpda1, Tob2, Tmem51, Trpc4ap, Clmp,
Gm42791, Slc43a2, Mafk, Mocs2, Pon1, P2ry4, Ireb2, Vps26c, Insc, Galr3, Ubl3, Mrps34, Hddc2, Pbld2, Mup20, Cped1, Mapk1ip1, Dpagt1, Habp2, Copa, Stk40, Rnf5, Osbpl7, Scp2, Cntrl,
Cul2, Tfrc, Plagl2, Eif4g1, Aldh2, Angptl1, Abcd2, Notch1, Sumo3, Nrg4, Dtymk, Tmem268, Acsm3, Itpripl1, Socs3, Rif1, Cdk16, Arhgap23, Ccdc162, St13, Hnf1a, Nr1d1, Rgs12, Nat8f5, Angptl3,
Trp53bp2, Sdsl, Dpp8, Upb1, Ftcd, Crls1, Elmod3, Ech1, Fbxo21, Rdh16, Junb, Sipa1l3, Nfic, Haspin, H1f1, Kng2, Arg1, Mipep, Ca5a, Cenpu, Serpina1e, Trappc9, Ppp1r3c, Slc7a15, Eef2k,
Olfm3, Wfs1, Apoa5, Scarb2, Kcnk5, Btbd8, Appl2, Tmem11, Ttbk2, Spon2, Cyp2c70, Zfp740, Dcaf11, Hdac4, Ehbp1, Slpi, Crat, Rnf121, Adtrp, Steap4, Timm17a, Tcea3, Sucla2, Stag1, Tmem135,
Prdx5, Strap, Ddah1, Bcl3, Gadd45g, Casp2, Eif3h, Uqcrq, Gckr, Tk1, Fubp1, Itgb5, Asic5, Gsta4, Erln, Npas2, Sirt5, Slc26a8, Cd302, Zfp292, Ccdc68, Limd2, Mkln1, Idh1, Dhcr24,
Dnajc4, Marveld1, Mtus1, Perp, Steap3, Ipo13, Ikzf5, Akt1, Tlcd3a, Ablim2, Ndel1, Rbm4b, Cyb5a, Ankrd13a, Snx1, Hacd3, Hnrnpm, Slc25a22, Pla1a, Uba2, Ccdc171, 4930455H04Rik, Myo5b, Cpeb3, Mphosph9,
Sugp2, Caap1, Bdh2, Pgghg, Ap3s2, Hs6st1, Cyp2c29, Cluh, Ptk2b, Dync1i2, Slc41a2, Tlcd3b, Nos1ap, Cyp4f15, Slc25a34, Pcm1, Trim7, Wnt5b, Smg8, Ncoa4, Prnp, Cenpn, Zeb1, Dpy19l1, Hsd17b10,
Fam110a, S100a10, Ugt3a2, Cacng3, A530016L24Rik, Bcl9, Zfyve1, Xpnpep3, Crybb1, Dlg3, Tbc1d16, Cyp4a31, Catspere2, Phlpp1, Ripply1, Ogt, Grn, Map3k21, Agmat, Cfh, Tmc1, Mmadhc, Itsn1, Gstk1, Shld1,
H2ac4, Ces1d, Ppp6c, Nostrin, Agmo, Ttll13, Hsd17b14, Septin2, Rbms2, Atp1b1, Fuom, Abhd17c, Pjvk, Suclg1, Aifm2, Lyst, Ttc39c, Rmnd1, Papss2, Tmem176b, Fkbp14, Nat10, Ppara, Pipox, Armc6,
Abcc3, Pnpla7, Ncln, Dph7, Rnd1, Slc22a26, Pla2g6, Cyp4v3, Bbox1, Angel2, N4bp2l1, Zfp661, Rmnd5a, Sdr9c7, Dgkd, Mrpl50, Alg11, Prkag2, Fhad1, Gfod1, Dnttip2, Sult2a5, Fitm2, Ifitm2, Decr1,
Spns2, Frmd7, Slco2a1, Spink1, Ngef, Emc10, Pafah2, Sema4b, Lgals8, Cdk5, Psmc6, Hdac11, Pdlim7, Faap100, Serpina11, Cyp24a1, Slc23a2, Gltpd2, Ibtk, Pigo, Lpin2, Ppdpf, Hadha, Ints8, Ptprg,
Serpina1b, Atg16l2, Acot1, Hnrnpl, Vill, Siah2, Tbc1d31, Agfg2, Dusp5, Slc22a7, Fcho2, Mt1, Inmt, H2ac11, Serpina7, Btg3, Tbc1d23, Smpd5, Dmgdh, Pros1, Gcdh, Sys1, Tysnd1, Mrpl23, Mtarc1,
Rer1, Ido2, Sft2d1, Txnip, Gemin5, Bco2, Hyal1, Cacybp, Nrros, Serpina1d, Cfap20, Lyn, Tst, Gna14, Sgk1, Stk33, Sec24d, Wdr75, Cfap100, Armh1, Ap1ar, Fanca, Npy5r, Pym1, Srl,
Pnkd, Rgs8, Cfb, Fnip2, Kif21a, Pag1, Polg, Crip2, Gjb2, Wee1, Omd, Snrpc, Mn1, Snx3, Tbx3, Akr1d1, Apoc3, B230307C23Rik, Cyp51, Hadh, Acacb, Vps28, F7, Syt12, Tmcc3,
Eva1a, Tollip, Grcc10, Rpp30, Zfp282, Cyp2d10, Mafg, Mrpl10, Zfp629, Rigi, Fezf1, Tmem87b, Herc2, Apon, Prune1, Gpat4, Bcl2l1, Agbl5, Ccne1, Ifng, Wipi1, Cyp2f2, C2cd3, Slc25a47, Kalrn,
Adgrv1, Homer2, Cebpa, Gde1, Cyb5r4, Nisch, Tmem229a, Chd3, Mepce, Ino80d, Snx9, Agt, Epas1, Zmynd8, Sepsecs, Tax1bp1, Zfp189, Ubqln1, Gpbp1, Hook2, Cryz, Pygl, Ifi27, Mphosph10, Slc16a2,
Mindy3, Plin3, Abcb4, Slc9a1, Pck2, Ptprd, Lcn2, Hspb8, Orai1, Sult2a7, Cyp2d9, Rara, Nr1i2, Hsd17b13, Flt4, Map3k8, Ppp4r3a, Paxip1, Serping1, 9130230L23Rik, Wars1, Nod1, Pank3, Zfp444, Snapin,
Sptlc2, Fgf1, Lzts2, Cab39, Myo15b, Serpinc1, Thyn1, Sgms2, Adgra2, Abhd17b, Thumpd3, Cyp2d40, Rab2b, Slc25a10, Golph3, Tmem208, C9, Pdlim1, Hao1, Cdan1, Echdc3, Ext1, Tmcc1, Mesp2, Rmdn3,
Rps6kc1, Nckap5, Mpst, Top2b, Zfand4, Sdc2, Rbm39, Myc, Acot11, Anapc16, Spata2l, Tomm5, Fam13a, Znfx1, Lcorl, Ift74, Slc25a5, Tomm40l, Stx6, Rack1, Serpina10, Bik, Slc19a2, Herpud1, Galt,
Nt5c2, Parp3, Cyp2c50, Fzd7, Slc26a1, Dnaja3, Fbxl9, Rbp1, Timcc, Dhx15, Tspan9, Cish, Trpm7, Gcgr, Dcph1, Klhl7, Mcee, Ugt1a9, Tmem176a, Myd88, Nck1, Kdm5b, Nuak2, Tmem144, Phf20,
Nrp1, Ankrd13c, Zfp704, Cyp2c37, Mup21, Morc3, Rbp4, Rbm15b, Sec16a, Plekha7, Map3k10, Pigr, Nipa2, Zfp953, Abhd14b, Ten1, Spata6l, Igfbp1, Dnajc13, Inpp5e, Carhsp1, Myo1b, Mdfic, Lasp1, Cilk1,
Tbl2, Tcim, Dhx32, Nap1l1, Fbxo31, Pde1a, Anapc4, Slc38a7, Trabd, Ctsl, Them7, Slc38a3, Ap4m1, Zdhhc9, Stat5b, Faah, Uqcc6, Pex10, Abcc10, Atrnl1, Neurl4, Ccser2, Cept1, Zfp354a, Gm38303,
Depdc5, Dazap1, Cuedc1, Mark2, Fuca1, Spag8, Pex16, Tpt1, Dctn6, H6pd, Vwa2, Etfbkmt, Krtcap2, Bloc1s1, Nampt, Dcaf6, Hpdl, Ccng2, Vcp, Clec2d, Slc25a42, Slco1a7, Tnfrsf1a, Fpgs, Phf23,
Nr1h4, Myo9b, Ttc39d, Ppp2r1b, Pop5, H2bc3, Nnt, Atxn2, Sec63, H2bc21, Pfkfb1, Cyp4f14, Rnf186, Slc25a32, Fkbp5, Shb, Crip1, Ttll11, Hpgd, Mpzl2, Aup1, Ces3a, Rabggtb, Lrp2bp, Mup3,
Alad, Tti2, Cys1, Chic2, Slc25a51, Stt3b, Frmd4b, Gm10032, Brwd1, Prox1, Cmtm8, Tmem87a, Commd5, Nqo2, Eef1akmt1, Dna2, Tkt, Crybb3, Sdf4, Csad, Kif11, Ptpn6, Tarbp2, Cotl1, Sh3gl1,
Npr1, BC025920, Pcbp2, Rbm25, Azin1, Gm826, Scgb2b3, Slc39a14, Dnai7, Qsox1, Pdpn, Slc27a2, Fbxo9, Tec, Slc29a1, Slc15a4, Lrg1, Rilp, Phlda1, Sec23ip, Asb4, Arih1, Gmeb2, Stoml1, Mpp1,
Cdk8, Trak1, Gbp2, Socs1, Gtf3c6, Pctp, Sphk2, Vav2, Stk11, Tnpo3, Rrp9, Mctp2, Stau1, Fign, Cops7b, Rexo4, Aasdhppt, Olig1, Nfib, Upp1, Dynlrb1, Abhd15, Lrrc40, Wdfy3, Lcat,
Mtmr14, Adipor2, Acp2, Tmcc2, Mbl1, Eif4g3, Nadk, Zfp597, Mup11, Ccny, Rusc1, Tstd1, Slc27a5, Lipc, Cox7a2, Inhbc, Ces2c, Tm4sf4, Dhps, Igfbp4, Ung, Aox1, Sclt1, Anks4b, Rab30,
Myh9, Crlf3, Gm11992, Id3, Klhdc4, Zfp36l1, Rundc3a, Erc1, Slc1a5, Cyp1a2, Gfi1, Bcl9l, Dapk2, Rpl18, Ifih1, Mfn2, Arhgap12, Fetub, Lysmd4, Zbtb48, Pcsk6, Prr14, Glul, Ctns, Tbc1d9b,
Zyx, Gatb, Ifrd1, Slc25a39, Zfp2, Rgmb, Bcat2, Ahcyl1, Rtp3, Tsen54, Eogt, Edem2, Pxn, Gm49948, Cdcp1, Dnlz, Serpina6, Osgin1, Phb1, Tex12, Fbf1, Pfkm, Cald1, Zfp322a, Gm2a,
Slc37a4, Arl1, Ntrk1, Ppargc1a, Hpn, Bclaf1, Tmem147, Asf1b, Trip12, Lamc3, Cxcl10, Pappa2, Itpr1, Ces2g, Nr1i3, Nfkbil1, Slc22a30, Wsb2, Nbn, Pde8a, Dlat, Ank3, Rrn3, Prlr, Rptor,
Cr1l, Itih3, Tmem150a, Dedd, Phkg1, Gys2, Gtf2i, Ggnbp2, Dnhd1, Cpne3, Alg9, Pcsk7, Klb, Pgm2l1, Dhx8, Slc18b1, Ythdc1, Zc3h14, Rpl7l1, Abca8a, Polr3a, Nkx2-5, Pnpla6, Tssk6, Slc25a25,
Sar1a, Dera, Zfp710, Gbp6, Rhobtb1, Proser1, Gdf9, Bnip3l, Slc41a1, Slc3a1, Gamt, Spop, Dpyd, Ctsc, Gapdh, Cxxc1, Serpind1, Dnajc16, Pcyt1a, Alpl, Pak1ip1, Ccp110, Kxd1, Smim19, Ephx2,
4930513O06Rik, Acy1, Fzd5, Mapk14, Chd7, Errfi1, Dcp1a, Peli1, Magi2, Ormdl3, Hmgcl, Wipi2, Hibadh, Brd10, Erlec1, Chp1, Mcm10, Zfp874a, Ces1b, Rfc5, Zfp1, Slc25a21, Trpm8, Xrn2, Srebf1,
Spin1, Rpl36, Irf5, Tlr12, Slc13a2, Mtmr4, Zfp90, Khnyn, Dcun1d3, Sspo, Mocos, Prr5, Proc, Asb3, Nkain1, Acss2, Cdc14b, Cox18, Zfp609, Ypel4, Bri3, Napepld, Rab11fip3, Eno1, Polr3e,
Orm3, Dlg1, Psat1, Ppp5c, Gulo, D3Ertd751e, C2, D16Ertd472e, Tmem156, Ajuba, Tgds, Phykpl, 4833439L19Rik, Polr3k, Tgtp1, Sema4g, Irgq, Slco1b2, Irak2, Zbtb10, Tecpr1, Sbf2, Rdh9, Mrpl39, Stra6l,
Cxcl1, Usp3, Nfyc, Pde7a, Serpinf1, C8g, Snx21, P2ry14, Kmt2d, Gprc5c, Ninj1, Vtn, Sash1, Ces2e, Gpt2, Rdx, Trmt13, Coa7, Rab24, Slc30a5, Dhx58, Cdc34, Tjp2, Tmem219, Spred2,
Cd36, Fmo5, Colgalt2, Cers6, Slc35e2, Hbs1l, Fdx1, Gfra1, Ugdh, Vdr, Slc39a1, Usp22, Lias, Rps6kl1, Prdx1, Mmp19, S100a1, Xrcc3, Sra1, Bmp2k, Dapk1, Stimate, Mdh2, Stard5, Ankrd23,
Kng1, Btf3l4, Chi3l1, Lctl, Alkbh4, Ip6k1, L3hypdh, Plcg1, Oplah, Mef2d, Cep85, Gypc, Ice1, Psmd3, Fermt2, Eepd1, Actr6, Cyp39a1, Gk, Gjb1, Ppm1l, Gm10447, Phip, Masp2, Eif4e,
Epha2, Apoa2, Med24, Cyp2a12, Rrm2b, Alkbh7, Heca, Slc25a45, Rfc2, Irf9, Abcb1a, Mgst1, Adk, Accs, Il1rn, Cfhr1, Htra3, Pck1, Ola1, Ripk4, Tbl3, Zfpm1, Bloc1s2, Gabpa, Slc25a30,
Tmem43, Angptl8, Tlcd4, Acat3, Pnpla8, Uox, Sh3d19, Pex13, Kbtbd12, Dram2, Ripk2, Shmt1, Tor2a, Pi4k2a, Lrp1, Canx, Pdha1, Cox15, Ugt1a1, Pttg1ip, Usp18, Tmem98, Atp6v1a, Gstt3, Shc1,
Zfp428, Ganc, Set, H2ac13, Rabgap1l, Coq8b, Mybbp1a, Wwp2, Prdx6, Ccdc38, Nags, Asgr2, Lpp, Atp13a1, Mme, Ado, Slco1a1, Uspl1, Kmt5a, Cntn2, Il13ra1, Mknk2, Def8, Mif4gd, Cdk19,
Foxa2
